Organism: Homo sapiens
Source: Harmonizome dataset COMPARTMENTS Text-mining Protein Localization Evidence Scores
Set type: cellular component
Association: protein-cellular component associations from automated text-mining of biomedical literature
Measurement: association by text-mining

Genes (194):
DNAH8, NLRX1, PPA1, SMR3B, MGAM, ATP11A, ATP12A, ATP4A, PCK2, PCK1, GLB1, TRAF3IP2, CPPED1, DDIT4, COL18A1, FAM220A, IGSF9, HLA-C, WNT10A, SLC12A8, ZBTB25, EPO, TNIP1, ZNF816, LCE3D,
GIPC1, SDHAF2, UGP2, TPK1, ITGA2, A4GALT, SMPX, ERAP1, ASPRV1, ACP3, FBXL19, MLST8, ASPG, PCP4, ALB, ABCC3, ENTPD4, ZNF787, RAPGEF1, GPHA2, SLC6A16, TRAPPC8, AEN, TSPO, SLC6A9,
HLA-A, SLC6A13, GUSB, IFNLR1, SLC6A12, AFF3, ABCC10, SLC6A14, NET1, KDELR1, SLC6A18, INTS1, SLC6A20, SLC6A17, RNF6, CCL22, PPP3R2, TNFAIP3, SLC6A15, RNF13, SLC6A11, SLC6A5, RPL18, SLC6A8, AQP8,
CCL17, DEFA5, SLC36A4, LGMN, COG6, CCL27, NEGR1, SERPINB8, TP53INP1, IL31, PFKM, POLR3GL, PDE9A, ATP6V0B, AGK, AKAP5, SORD, ERH, PAH, SOS2, MGAT4C, MICA, PPEF1, BNIP2, LOX,
PRRC2A, HRAS, AGPS, HPGDS, OR2AG1, MRPS7, PLA2G5, HLA-E, SLC6A3, OSTM1, MAL2, IGLV7-43, CALM3, CALM1, CALM2, GYG1, IRAK3, SLC6A19, VPS39, REL, SLC15A4, TCIRG1, PBK, IFIH1, PAPSS1,
ATP6V0A1, SLC2A5, ATP6V0A2, G6PD, TPCN2, TOM1, TPCN1, PLS1, ATP6V0C, HMOX1, LCE3B, SLC6A6, LCE3C, ZFYVE1, STAG2, PIKFYVE, EN1, EXOC2, NPB, HMBS, RNH1, EXOC7, PLEK, SEC13, HMGA1,
FECH, SRI, VPS4A, CNOT8, PGRMC1, DEFB1, P4HB, SEC61A1, MT-ATP8, LMX1B, SCAI, SULT1A4, HMGA2, FRS2, GJB2, PGC, GAA, CAT, TFRC, SEC63, GSTA3, GCH1, GSTA2, GSTA4, GSTA1,
SMUG1, SH2D3C, BCKDHA, SULT1A1, SHKBP1, IL12B, RAP2B, NPM1, SAR1A, ARF3, MSX1, GZMM, RAB1B, MMP2, CP, ACTB, GBA1, NUCLEOLIN, FURIN

Gene set: plant-type vacuole
A closed structure that is completely surrounded by a unit membrane, contains liquid, and retains the same shape regardless of cell cycle phase. An example of this structure is found in Arabidopsis thaliana. (Gene Ontology, GO_0000325)
